Organism: Homo sapiens
Source: Gene Ontology annotations (part 1 of 3)
Aspect: molecular function
Further genes annotated only to more specific terms: 672
Evidence codes: EXP inferred from experiment; HDA high-throughput direct assay; IBA biological aspect of ancestor; IDA direct assay; IEA electronic annotation; IMP mutant phenotype; IPI physical interaction; ISS sequence or structural similarity; NAS non-traceable author statement; TAS traceable author statement

Genes annotated directly (1203):
- AATF: enables, HDA PMID:22658674; HDA PMID:22681889
- ABCF1: enables, HDA PMID:22658674; HDA PMID:22681889
- ABT1: enables, HDA PMID:22658674; HDA PMID:22681889; IBA
- ACAA2: enables, HDA PMID:22658674
- ACIN1 (apoptotic chromatin condensation inducer 1): enables, HDA PMID:22658674; HDA PMID:22681889
- ACO1: enables, NAS PMID:1903202; IDA PMID:1946430
- ACTN4: enables, HDA PMID:22658674
- ADAR: enables, HDA PMID:22658674; HDA PMID:22681889; IEA
- ADARB1: enables, HDA PMID:22681889; EXP PMID:27065196; IDA PMID:9111310; IEA
- ADARB2: enables, HDA PMID:22658674; IEA
- ADAT1: enables, IMP PMID:10430867; IEA
- ADD1: enables, HDA PMID:22658674
- ADK (adenosine kinase): enables, HDA PMID:22658674
- AGER: enables, IDA PMID:35974093
- AGFG1: enables, TAS PMID:7634337
- AGO1: enables, HDA PMID:22681889; IDA PMID:23809764; IEA
- AGO2: enables, HDA PMID:22658674; HDA PMID:22681889; IEA
- AGO3: enables, HDA PMID:22658674; HDA PMID:22681889; IEA
- AHNAK: enables, HDA PMID:22658674
- AKAP1: enables, HDA PMID:22658674; HDA PMID:22681889; TAS PMID:8769136; IEA
- AKAP17A: enables, HDA PMID:22681889
- AKAP8: enables, HDA PMID:22658674; HDA PMID:22681889
- AKAP8L: enables, HDA PMID:22658674; HDA PMID:22681889
- ALDH18A1: enables, HDA PMID:22658674
- ALDH6A1: enables, HDA PMID:22658674
- ALDOA: enables, HDA PMID:22681889
- ALKBH5: enables, HDA PMID:22658674; HDA PMID:22681889
- ALYREF: enables, HDA PMID:22658674; HDA PMID:22681889; IEA
- ANKHD1 (ankyrin repeat and KH domain containing 1): enables, HDA PMID:22658674; HDA PMID:22681889; IEA
- ANKRD17: enables, HDA PMID:22658674; IEA
- ANP32A: enables, HDA PMID:22681889
- ANXA11: enables, HDA PMID:22681889
- ANXA2: enables, HDA PMID:22658674
- ANXA7: enables, HDA PMID:22681889
- APEH: enables, HDA PMID:22658674
- APEX1: enables, HDA PMID:22681889
- API5: enables, HDA PMID:22658674; HDA PMID:22681889
- APOBEC2: enables, TAS PMID:10403781; IBA
- APOBEC3B: enables, HDA PMID:22681889; IBA
- APOBEC3C: enables, HDA PMID:22658674; HDA PMID:22681889; IBA
- APOBEC3F: enables, IDA PMID:11863358; HDA PMID:22681889; IBA
- APOBEC3G: enables, IDA PMID:11863358; IBA
- AQR: enables, HDA PMID:22658674; HDA PMID:22681889; IBA
- ARCN1: enables, HDA PMID:22658674
- ARF1: enables, HDA PMID:22681889
- ARHGEF1: enables, HDA PMID:22658674
- ARL6IP4: enables, HDA PMID:22658674; HDA PMID:22681889
- ASCC3: enables, HDA PMID:22681889; IBA
- ASS1: enables, HDA PMID:22658674
- ATP5F1A: enables, HDA PMID:22658674
- ATP5F1C (ATP synthase F1 subunit gamma): enables, HDA PMID:22658674
- ATXN2: enables, NAS PMID:10814712; HDA PMID:22658674; HDA PMID:22681889; IEA
- ATXN2L: enables, HDA PMID:22658674; HDA PMID:22681889; IEA
- BAG4: enables, HDA PMID:22681889
- BARD1: enables, IDA PMID:12419249
- BCCIP: enables, HDA PMID:22658674
- BCLAF1: enables, HDA PMID:22658674; HDA PMID:22681889
- BICC1: enables, HDA PMID:22658674; IEA
- BMS1: enables, HDA PMID:22658674; HDA PMID:22681889; IBA
- BOP1: enables, HDA PMID:22658674
- BRCA1 (BRCA1 DNA repair associated): enables, IDA PMID:12419249
- BRIX1: enables, HDA PMID:22658674; HDA PMID:22681889; IBA
- BST2: enables, HDA PMID:22658674
- BTF3: enables, HDA PMID:22658674; HDA PMID:22681889
- BUD13 (BUD13 spliceosome associated protein): enables, HDA PMID:22658674
- BUD23: enables, HDA PMID:22681889
- BYSL: enables, HDA PMID:22658674
- BZW1: enables, HDA PMID:22658674; HDA PMID:22681889
- C11orf68: enables, HDA PMID:22658674; HDA PMID:22681889
- C14orf93: enables, HDA PMID:22658674
- C1D: enables, IDA PMID:17412707; IBA
- C1orf35: enables, HDA PMID:22658674; HDA PMID:22681889
- C1orf52: enables, HDA PMID:22658674
- C2orf15 (chromosome 2 open reading frame 15): enables, HDA PMID:22681889
- C4BPA: enables, HDA PMID:22658674
- CACTIN: enables, HDA PMID:22681889
- CALR: enables, HDA PMID:22658674
- CANX: enables, HDA PMID:22658674; HDA PMID:22681889
- CAPRIN1: enables, HDA PMID:22658674; HDA PMID:22681889; ISS; IBA
- CASC3: enables, HDA PMID:22658674; HDA PMID:22681889; IEA
- CASP7: enables, IDA PMID:31586028
- CAST (calpastatin): enables, HDA PMID:22658674
- CAVIN1: enables, HDA PMID:22658674
- CCAR1: enables, HDA PMID:22658674; HDA PMID:22681889
- CCAR2: enables, HDA PMID:22658674; HDA PMID:22681889
- CCDC124: enables, HDA PMID:22658674
- CCDC137: enables, HDA PMID:22658674; HDA PMID:22681889
- CCDC47: enables, HDA PMID:22658674
- CCDC59: enables, HDA PMID:22658674
- CCDC86 (coiled-coil domain containing 86): enables, HDA PMID:22658674; HDA PMID:22681889
- CCDC9 (coiled-coil domain containing 9): enables, HDA PMID:22658674; HDA PMID:22681889; IDA PMID:33973408
- CCDC9B (coiled-coil domain containing 9B): enables, HDA PMID:22658674
- CCT3: enables, HDA PMID:22681889
- CCT4: enables, HDA PMID:22658674
- CCT6A: enables, HDA PMID:22658674
- CDC40 (cell division cycle 40): enables, HDA PMID:22658674
- CDC42EP4: enables, HDA PMID:22658674
- CDC5L: enables, HDA PMID:22681889
- CDK11B: enables, HDA PMID:22681889
- CDK13: enables, HDA PMID:22681889
- CDKN2A: enables, HDA PMID:22681889
- CEBPZ: enables, HDA PMID:22658674; HDA PMID:22681889
- CELF1 (CUGBP Elav-like family member 1): enables, IDA PMID:16946708; HDA PMID:22658674; HDA PMID:22681889; TAS PMID:8948631; 1 more
- CELF2: enables, HDA PMID:22681889; TAS PMID:9887331; IEA
- CELF3: enables, IMP PMID:17725984; IEA
- CELF6 (CUGBP Elav-like family member 6): enables, NAS PMID:14761971; IEA
- CFAP20: enables, HDA PMID:22681889
- CFAP65: enables, HDA PMID:22658674
- CHCHD1 (coiled-coil-helix-coiled-coil-helix domain containing 1): enables, HDA PMID:22681889
- CHD2: enables, HDA PMID:22658674; HDA PMID:22681889
- CHD3: enables, HDA PMID:22658674
- CHERP: enables, HDA PMID:22658674; HDA PMID:22681889; IEA
- CHLSN (cholesin): enables, HDA PMID:22658674
- CHTOP: enables, HDA PMID:22658674; HDA PMID:22681889
- CIRBP: enables, HDA PMID:22658674; HDA PMID:22681889; IEA
- CISD2: enables, HDA PMID:22658674
- CKAP4 (cytoskeleton associated protein 4): enables, HDA PMID:22658674; HDA PMID:22681889
- CLK3: enables, HDA PMID:22658674; HDA PMID:22681889
- CLNS1A: enables, HDA PMID:22658674
- CLTC: enables, HDA PMID:22681889
- CMSS1: enables, HDA PMID:22658674; HDA PMID:22681889
- CNBP: enables, HDA PMID:22658674; HDA PMID:22681889
- CNOT1: enables, HDA PMID:22658674; HDA PMID:22681889
- CNOT4: enables, HDA PMID:22681889; IEA
- COA6: enables, HDA PMID:22658674
- COL14A1: enables, HDA PMID:22658674
- CORO1A: enables, HDA PMID:22658674
- CPEB2: enables, HDA PMID:22658674; HDA PMID:22681889; IEA
- CPEB3: enables, HDA PMID:22658674; HDA PMID:22681889; IDA PMID:22730302; IEA
- CPEB4: enables, HDA PMID:22658674; HDA PMID:22681889; IEA
- CPNE3: enables, HDA PMID:22658674
- CPSF3: enables, ISS; IBA; IEA
- CPSF4: enables, HDA PMID:22681889; IEA
- CPSF6: contributes to, IDA PMID:15169763 | enables, HDA PMID:22658674; HDA PMID:22681889; IEA
- CPSF7: enables, HDA PMID:22658674; HDA PMID:22681889; IEA
- CRKL: enables, HDA PMID:22658674
- CRNKL1: enables, IDA PMID:12084575; HDA PMID:22681889
- CS: enables, HDA PMID:22681889
- CSDC2: enables, NAS PMID:12801884
- CSDE1: enables, HDA PMID:22658674; HDA PMID:22681889
- CSNK1E: enables, HDA PMID:22681889
- CSRP1: enables, HDA PMID:22658674
- CSTB: enables, HDA PMID:22658674
- CSTF1: enables, HDA PMID:22658674; HDA PMID:22681889
- CSTF2: enables, IDA PMID:1741396; HDA PMID:22658674; HDA PMID:22681889; IEA
- CSTF2T (cleavage stimulation factor subunit 2 tau variant): enables, HDA PMID:22658674; HDA PMID:22681889; IEA
- CSTF3 (cleavage stimulation factor subunit 3): enables, HDA PMID:22681889
- CTNNA1: enables, HDA PMID:22658674
- CWC15: enables, ISS; IBA
- CWC22: enables, IDA PMID:11991638; IEA; IBA
- DAP3 (death associated protein 3): enables, HDA PMID:22658674; HDA PMID:22681889
- DARS1: enables, HDA PMID:22658674; IBA
- DAZ2: enables, TAS PMID:7670487; IEA
- DAZAP1: enables, HDA PMID:22658674; HDA PMID:22681889; IEA
- DAZL: enables, TAS PMID:8968755; IEA
- DBR1: enables, HDA PMID:22658674
- DCAF13: enables, HDA PMID:22658674; HDA PMID:22681889
- DCD: enables, HDA PMID:22658674
- DCN: enables, HDA PMID:22658674
- DDX1: enables, HDA PMID:22658674; HDA PMID:22681889; IEA
- DDX10: enables, HDA PMID:22658674; HDA PMID:22681889
- DDX17: enables, HDA PMID:22658674; HDA PMID:22681889; TAS PMID:8871553
- DDX18 (DEAD-box helicase 18): enables, HDA PMID:22658674; HDA PMID:22681889
- DDX19B: enables, TAS PMID:10428971
- DDX21: enables, HDA PMID:22658674; HDA PMID:22681889; IEA
- DDX23: enables, HDA PMID:22681889
- DDX24: enables, HDA PMID:22658674; HDA PMID:22681889
- DDX27: enables, HDA PMID:22658674; HDA PMID:22681889
- DDX28: enables, HDA PMID:22658674; HDA PMID:22681889
- DDX31: enables, HDA PMID:22658674; HDA PMID:22681889
- DDX39A (DExD-box helicase 39A): enables, HDA PMID:22658674; HDA PMID:22681889; IDA (part of negative regulation of innate immune response; part of negative regulation of RNA export from nucleus; occurs in nucleus) PMID:32393512
- DDX39B: enables, HDA PMID:22658674; HDA PMID:22681889
- DDX3X: enables, IDA PMID:21589879; HDA PMID:22658674; HDA PMID:22681889
- DDX41 (DEAD-box helicase 41): enables, HDA PMID:22658674; HDA PMID:22681889
- DDX42: enables, IDA PMID:16397294; HDA PMID:22681889
- DDX43 (DEAD-box helicase 43): enables, TAS PMID:10919659; IEA
- DDX46: enables, HDA PMID:22681889
- DDX47: enables, HDA PMID:22658674; HDA PMID:22681889
- DDX49: enables, HDA PMID:22658674
- DDX5 (DEAD-box helicase 5): enables, HDA PMID:22658674; HDA PMID:22681889
- DDX50: enables, HDA PMID:22658674; HDA PMID:22681889; IEA
- DDX51: enables, HDA PMID:22658674; HDA PMID:22681889
- DDX52: enables, HDA PMID:22658674; HDA PMID:22681889
- DDX54: enables, HDA PMID:22658674; HDA PMID:22681889; IEA
- DDX55: enables, HDA PMID:22658674; IEA
- DDX56 (DEAD-box helicase 56): enables, HDA PMID:22658674
- DDX6: enables, HDA PMID:22658674; HDA PMID:22681889
- DEK: enables, HDA PMID:22658674; HDA PMID:22681889
- DHX15: enables, HDA PMID:22658674; HDA PMID:22681889; IDA PMID:32179686; IBA
- DHX16: enables, HDA PMID:22658674; HDA PMID:22681889; IBA
- DHX29: enables, HDA PMID:22681889; IBA
- DHX30: enables, HDA PMID:22658674; HDA PMID:22681889; IDA PMID:29100085
- DHX33: enables, HDA PMID:22658674
- DHX34: enables, HDA PMID:22681889; IBA
- DHX36: enables, IDA PMID:18854321; HDA PMID:22658674; HDA PMID:22681889
- DHX38: enables, HDA PMID:22681889; IBA
- DHX57: enables, HDA PMID:22658674; HDA PMID:22681889; IBA
- DHX8: enables, HDA PMID:22658674; HDA PMID:22681889; IBA
- DHX9: enables, IDA PMID:1537828; HDA PMID:22658674; HDA PMID:22681889; IBA
- DIAPH1: enables, HDA PMID:22658674
- DIDO1: enables, HDA PMID:22681889
- DIMT1: enables, HDA PMID:22658674; HDA PMID:22681889
- DKC1: enables, TAS PMID:10591218; IPI with RNAcentral:URS00004416C5_9606 PMID:18082603; IPI with RNAcentral:URS00004416C5_9606 PMID:20351177; IPI with RNAcentral:URS00004416C5_9606 PMID:22527283; 2 more
- DMGDH: enables, HDA PMID:22658674
- DNAJC2: enables, HDA PMID:22658674
- DNAJC21: enables, HDA PMID:22658674
- DNM1: enables, HDA PMID:22681889
- DNTTIP2: enables, HDA PMID:22658674; HDA PMID:22681889
- DRG2: enables, IDA PMID:29915238
- DROSHA: enables, HDA PMID:22658674; HDA PMID:22681889; IPI with RNAcentral:URS000034B6F5_9606 PMID:31507089; IEA
- DSP: enables, HDA PMID:22658674
- DUS3L: enables, HDA PMID:22681889
- DUSP11 (dual specificity phosphatase 11): enables, HDA PMID:22658674; HDA PMID:22681889; IDA PMID:9685386; TAS PMID:9685386
- DUSP14: enables, HDA PMID:22681889
- DUT: enables, HDA PMID:22658674
- DYNC1H1: enables, HDA PMID:22658674; HDA PMID:22681889
- DYNC1LI1: enables, HDA PMID:22658674
- DZIP3: enables, IDA PMID:12538761; HDA PMID:22658674; IEA; IBA
- EBNA1BP2: enables, HDA PMID:22658674; HDA PMID:22681889; IBA
- EDF1: enables, HDA PMID:22658674; HDA PMID:22681889
- EEF1A1: enables, HDA PMID:22658674; HDA PMID:22681889
- EEF2: enables, HDA PMID:22658674; HDA PMID:22681889; IEA
- EFTUD2: enables, HDA PMID:22658674; HDA PMID:22681889
- EIF1: enables, HDA PMID:22681889; IBA
- EIF1AX: enables, HDA PMID:22658674; HDA PMID:22681889; IEA
- EIF1B: enables, HDA PMID:22681889; IBA
- EIF2AK2: enables, HDA PMID:22681889
- EIF2S1: enables, HDA PMID:22658674; HDA PMID:22681889; IEA
- EIF2S2: enables, HDA PMID:22658674; HDA PMID:22681889; TAS PMID:3044606
- EIF3A: enables, HDA PMID:22658674; HDA PMID:22681889; IDA PMID:25849773; IDA PMID:27462815; 1 more
- EIF3B: enables, IDA PMID:25849773; IDA PMID:27462815; IEA
- EIF3C: enables, HDA PMID:22658674; HDA PMID:22681889; IEA
- EIF3D (eukaryotic translation initiation factor 3 subunit D): enables, HDA PMID:22658674; HDA PMID:22681889; IDA PMID:25849773; IEA
- EIF3E: enables, HDA PMID:22681889
- EIF3G: enables, HDA PMID:22658674; HDA PMID:22681889; IDA PMID:25849773; IDA PMID:27462815; 1 more
- EIF3H: enables, HDA PMID:22658674
- EIF3L: enables, HDA PMID:22658674; HDA PMID:22681889
- EIF4A1: enables, HDA PMID:22658674; HDA PMID:22681889
- EIF4A2: enables, HDA PMID:22658674; HDA PMID:22681889
- EIF4A3: enables, HDA PMID:22658674; HDA PMID:22681889
- EIF4B: enables, HDA PMID:22658674; HDA PMID:22681889; TAS PMID:2390971; IEA; 1 more
- EIF4E: enables, HDA PMID:22681889; IEA
- EIF4E2: enables, HDA PMID:22681889; IEA
- EIF4ENIF1 (eukaryotic translation initiation factor 4E nuclear import factor 1): enables, HDA PMID:22681889
- EIF4G1: enables, HDA PMID:22658674; TAS PMID:25255371; IEA
- EIF4G2 (eukaryotic translation initiation factor 4 gamma 2): enables, HDA PMID:22658674; HDA PMID:22681889; IEA
- EIF4G3: enables, HDA PMID:22658674; HDA PMID:22681889; IEA
- EIF4H: enables, HDA PMID:22658674; HDA PMID:22681889; TAS PMID:8812460; IEA; 1 more
- EIF5: enables, HDA PMID:22681889
- EIF5A (eukaryotic translation initiation factor 5A): enables, IDA PMID:15303967; HDA PMID:22681889; IEA
- EIF5B: enables, HDA PMID:22658674; HDA PMID:22681889
- ELAC2: enables, HDA PMID:22658674; HDA PMID:22681889
- ELAPOR1: enables, HDA PMID:22658674
- ELAVL1: enables, IDA PMID:19561594; IDA PMID:21613615; HDA PMID:22658674; HDA PMID:22681889; 1 more
- ELAVL2: enables, HDA PMID:22658674; HDA PMID:22681889; IEA
- EMG1: enables, HDA PMID:22658674; HDA PMID:22681889; ISS
- ENDOU: enables, IDA PMID:18936097
- ENO1: enables, HDA PMID:22658674
- EPPK1: enables, HDA PMID:22681889
- ERAL1: enables, HDA PMID:22658674; HDA PMID:22681889; IEA
- ERH: enables, HDA PMID:22681889
- ERI3: enables, HDA PMID:22658674; HDA PMID:22681889
- ERVK-6: enables, IDA PMID:10557333; IMP PMID:11000203
- ESF1: enables, HDA PMID:22658674; HDA PMID:22681889; IBA
- ESRP2: enables, HDA PMID:22658674; HDA PMID:22681889; IEA
- ETF1: enables, HDA PMID:22658674; TAS PMID:7990965
- EWSR1: enables, HDA PMID:22658674; HDA PMID:22681889; TAS PMID:8084618; IEA; 1 more
- EXOSC1: enables, NAS PMID:11812149; IEA
- EXOSC10: enables, HDA PMID:22658674; HDA PMID:22681889
- EXOSC6: enables, HDA PMID:22681889; IBA
- EXOSC7: enables, TAS PMID:11849973
- EXOSC9: enables, NAS PMID:11879549; HDA PMID:22658674
- EZH2: enables, EXP (has input HOTAIR) PMID:35682829; IEA
- EZR: enables, HDA PMID:22658674; HDA PMID:22681889
- FAM120A: enables, HDA PMID:22658674; HDA PMID:22681889
- FAM120C: enables, HDA PMID:22658674; HDA PMID:22681889
- FAM133B: enables, HDA PMID:22681889
- FAM32A: enables, HDA PMID:22658674
- FAM50A: enables, HDA PMID:22681889
- FARSA: enables, HDA PMID:22681889
- FASN: enables, HDA PMID:22658674; HDA PMID:22681889
- FASTKD1: enables, HDA PMID:22658674; HDA PMID:22681889; IBA
- FASTKD2: enables, HDA PMID:22658674; HDA PMID:22681889; IBA
- FASTKD3: enables, HDA PMID:22658674; IBA
- FASTKD4: enables, HDA PMID:22658674; HDA PMID:22681889; IBA
- FASTKD5: enables, HDA PMID:22681889; IBA
- FAU: enables, HDA PMID:22681889; TAS PMID:8395683
- FBL: enables, TAS PMID:1846968; HDA PMID:22658674; HDA PMID:22681889; IEA; 1 more
- FBRSL1: enables, HDA PMID:22681889
- FCF1: enables, HDA PMID:22658674
- FDPS: enables, HDA PMID:22658674
- FIP1L1: enables, HDA PMID:22658674; HDA PMID:22681889
- FKBP3: enables, HDA PMID:22658674
- FKBP4: enables, HDA PMID:22658674
- FLNA: enables, HDA PMID:22658674; HDA PMID:22681889
- FLNB: enables, HDA PMID:22681889
- FLYWCH2 (FLYWCH family member 2): enables, HDA PMID:22658674
- FMR1 (fragile X messenger ribonucleoprotein 1): enables, IMP PMID:10496225; IDA PMID:15381419; HDA PMID:22658674; HDA PMID:22681889; 2 more
- FNDC3A: enables, HDA PMID:22658674
- FNDC3B: enables, HDA PMID:22658674
- FRG1: enables, HDA PMID:22658674
- FSAF1: enables, HDA PMID:22658674; HDA PMID:22681889
- FSCN1: enables, HDA PMID:22658674
- FTSJ3 (FtsJ RNA 2'-O-methyltransferase 3): enables, HDA PMID:22658674; HDA PMID:22681889
- FUBP1: enables, HDA PMID:22658674; HDA PMID:22681889; IEA
- FUBP3: enables, HDA PMID:22658674; HDA PMID:22681889; IEA
- FUS: enables, HDA PMID:22658674; HDA PMID:22681889; IDA PMID:27378374; EXP PMID:29677513; 4 more
- FXR1: enables, HDA PMID:22658674; HDA PMID:22681889; IMP (has input PKP2) PMID:25225333; IDA PMID:35989368; 2 more
- FXR2: enables, HDA PMID:22658674; HDA PMID:22681889; TAS PMID:7489725; IEA
- FYTTD1: enables, HDA PMID:22681889
- G3BP1: enables, HDA PMID:22658674; HDA PMID:22681889; IEA
- G3BP2: enables, HDA PMID:22658674; HDA PMID:22681889; IEA
- GANAB: enables, HDA PMID:22658674
- GAR1: enables, IPI with RNAcentral:URS00004416C5_9606 PMID:10757788; IPI with RNAcentral:URS00004416C5_9606 PMID:18082603; IPI with RNAcentral:URS00004416C5_9606 PMID:20351177; HDA PMID:22658674; 1 more
- GCN1: enables, HDA PMID:22681889
- GDI2: enables, HDA PMID:22681889
- GEMIN5: enables, HDA PMID:22658674; IPI with RNAcentral:URS0002318D25_12116 PMID:34424823
- GFM1: enables, HDA PMID:22658674
- GIGYF2: enables, HDA PMID:22681889
- GLRX3: enables, HDA PMID:22658674
- GNL2: enables, HDA PMID:22658674; HDA PMID:22681889
- GNL3: enables, HDA PMID:22658674; HDA PMID:22681889
- GNL3L: enables, HDA PMID:22658674
- GOLGB1: enables, HDA PMID:22658674
- GOT2 (glutamic-oxaloacetic transaminase 2): enables, HDA PMID:22681889
- GPATCH4: enables, HDA PMID:22658674
- GPATCH8: enables, HDA PMID:22681889
- GPKOW: enables, IDA PMID:21880142; IMP PMID:25296192
- GRB2: enables, HDA PMID:22658674
- GRN (granulin precursor): enables, HDA PMID:22658674
- GRSF1: enables, HDA PMID:22658674; HDA PMID:22681889; IDA PMID:29967381; IEA; 1 more
- GRWD1 (glutamate rich WD repeat containing 1): enables, HDA PMID:22658674; HDA PMID:22681889
- GSPT1: enables, HDA PMID:22658674
- GSPT2: enables, HDA PMID:22658674; HDA PMID:22681889
- GTF2E2: enables, HDA PMID:22658674
- GTF2F1: enables, HDA PMID:22658674; HDA PMID:22681889
- GTPBP1: enables, HDA PMID:22658674
- GTPBP10: enables, HDA PMID:22658674
- GTPBP4: enables, HDA PMID:22658674; HDA PMID:22681889; IBA
- GTPBP8: enables, IMP PMID:38969660
- H1-0: enables, HDA PMID:22658674; HDA PMID:22681889
- H1-10 (H1.10 linker histone): enables, HDA PMID:22681889
- H1-2: enables, HDA PMID:22658674; HDA PMID:22681889
- H1-3: enables, HDA PMID:22681889
- H1-4: enables, HDA PMID:22681889
- H1-5: enables, HDA PMID:22658674
- H4C1: enables, HDA PMID:22658674; HDA PMID:22681889
- HADHB: enables, HDA PMID:22658674
- HARS2: enables, HDA PMID:22681889; IBA
- HDAC2: enables, HDA PMID:22681889
- HDGF (heparin binding growth factor): enables, HDA PMID:22658674
- HDLBP: enables, HDA PMID:22658674; HDA PMID:22681889; IEA
- HEATR1: enables, HDA PMID:22658674; HDA PMID:22681889
- HEATR6 (HEAT repeat containing 6): enables, HDA PMID:22681889
- HECA (HECA ribonucleoprotein granule regulator): enables, IDA PMID:40153502
- HELZ: enables, HDA PMID:22658674; HDA PMID:22681889; IBA
- HELZ2: enables, HDA PMID:22658674; HDA PMID:22681889; IEA; IBA
- HERC5: enables, HDA PMID:22658674
- HLA-A: enables, HDA PMID:22658674
- HLTF: enables, HDA PMID:22658674
- HMGA1: enables, IPI with RNAcentral:URS0000734D8F_9606 PMID:21087998
- HMGB1: enables, HDA PMID:22658674; HDA PMID:22681889
- HMGB2: enables, HDA PMID:22658674; HDA PMID:22681889
- HMGB3: enables, HDA PMID:22681889
- HMGN2: enables, HDA PMID:22681889
- HMGN5 (high mobility group nucleosome binding domain 5): enables, HDA PMID:22681889
- HNRNPA0 (heterogeneous nuclear ribonucleoprotein A0): enables, HDA PMID:22658674; HDA PMID:22681889; TAS PMID:7585247; IEA
- HNRNPA1: enables, HDA PMID:22658674; HDA PMID:22681889; IEA
- HNRNPA2B1 (heterogeneous nuclear ribonucleoprotein A2/B1): enables, IDA PMID:15659580; HDA PMID:22658674; HDA PMID:22681889; TAS PMID:7789969; 1 more
- HNRNPA3: enables, HDA PMID:22658674; HDA PMID:22681889; TAS PMID:8101480; IEA
- HNRNPAB: enables, TAS PMID:1717314; HDA PMID:22658674; HDA PMID:22681889; IEA; 1 more
- HNRNPC: enables, IPI with RNAcentral:URS00004416C5_9606 PMID:18082603; HDA PMID:22658674; HDA PMID:22681889; NAS PMID:9731529; 2 more
- HNRNPCL1: enables, HDA PMID:22681889; IEA; IBA
- HNRNPD: enables, TAS PMID:10205060; HDA PMID:22658674; HDA PMID:22681889; NAS PMID:3754960; 3 more
- HNRNPDL: enables, HDA PMID:22658674; HDA PMID:22681889; IEA; IBA
- HNRNPF: enables, HDA PMID:22658674; HDA PMID:22681889; TAS PMID:7499401; IEA; 1 more
- HNRNPH1: enables, IDA PMID:16946708; HDA PMID:22658674; HDA PMID:22681889; IEA; 1 more
- HNRNPH2: enables, HDA PMID:22658674; HDA PMID:22681889; TAS PMID:7499401; IEA; 1 more
- HNRNPH3: enables, NAS PMID:10858537; HDA PMID:22658674; HDA PMID:22681889; TAS PMID:8999868; 2 more
- HNRNPK: enables, HDA PMID:22658674; HDA PMID:22681889; TAS PMID:8107114; IEA
- HNRNPL: enables, HDA PMID:22658674; HDA PMID:22681889; TAS PMID:2687284; IEA
- HNRNPLL: enables, HDA PMID:22658674; HDA PMID:22681889; IEA
- HNRNPM: enables, HDA PMID:22658674; HDA PMID:22681889; NAS PMID:9731529; IEA; 1 more
- HNRNPR: enables, HDA PMID:22658674; HDA PMID:22681889; NAS PMID:9421497; IEA
- HNRNPU: enables, TAS PMID:1628625; IPI with RNAcentral:URS00004416C5_9606 PMID:18082603; HDA PMID:22658674; HDA PMID:22681889; 6 more
- HNRNPUL1: enables, HDA PMID:22658674; HDA PMID:22681889; TAS PMID:9733834; IBA
- HNRNPUL2: enables, HDA PMID:22658674; HDA PMID:22681889; IBA
- HOXB6 (homeobox B6): enables, HDA PMID:22681889
- HSD17B10 (hydroxysteroid 17-beta dehydrogenase 10): enables, HDA PMID:22681889
- HSP90AA1 (heat shock protein 90 alpha family class A member 1): enables, HDA PMID:22658674; HDA PMID:22681889
- HSP90AB1: enables, HDA PMID:22658674; HDA PMID:22681889
- HSP90B1: enables, IDA PMID:11958450
- HSPA1A (heat shock protein family A (Hsp70) member 1A): enables, HDA PMID:22658674; HDA PMID:22681889
- HSPA1B: enables, HDA PMID:22658674; HDA PMID:22681889
- HSPA8: enables, HDA PMID:22658674; HDA PMID:22681889
- HSPA9: enables, HDA PMID:22658674; HDA PMID:22681889
- HSPB1 (heat shock protein family B (small) member 1): enables, HDA PMID:22658674
- HSPD1: enables, HDA PMID:22658674
- HSPE1 (heat shock protein family E (Hsp10) member 1): enables, HDA PMID:22658674
- HTATSF1: enables, HDA PMID:22658674; IEA; IBA
- HUWE1: enables, HDA PMID:22658674
- IBA57: enables, HDA PMID:22681889
- IFI16: enables, HDA PMID:22658674
- IFIH1: enables, IDA PMID:33727702
- IFIT1: enables, IDA (occurs in cytoplasm) PMID:21642987; IBA
- IFIT2: enables, HDA PMID:22658674; IBA
- IFIT5: enables, IDA PMID:21642987; HDA PMID:22681889; IBA
- IGF2BP1: enables, HDA PMID:22658674; HDA PMID:22681889; EXP PMID:39426983; IEA
- IGF2BP2: enables, HDA PMID:22658674; HDA PMID:22681889; IEA
- IGF2BP3: enables, HDA PMID:22658674; HDA PMID:22681889; TAS PMID:9891060; IEA
- IGHMBP2: enables, IDA PMID:19158098; IEA
- ILF2: enables, HDA PMID:22658674; HDA PMID:22681889
- ILF3: enables, NAS PMID:10400669; HDA PMID:22658674; HDA PMID:22681889
- IMMT (inner membrane mitochondrial protein): enables, HDA PMID:22658674
- IMP3 (IMP U3 small nucleolar ribonucleoprotein 3): enables, HDA PMID:22658674; HDA PMID:22681889; IEA
- IPO5: enables, HDA PMID:22681889
- IREB2 (iron responsive element binding protein 2): enables, IDA PMID:7983023; TAS PMID:9924025
- ISG20L2: enables, HDA PMID:22658674
- ISY1: enables, HDA PMID:22658674
- JAKMIP1: enables, IDA PMID:14718537
- JMJD6: enables, TAS PMID:21060799; IEA
- JUN: enables, HDA PMID:22681889
- KCTD12: enables, HDA PMID:22681889
- KHDC4 (KH domain containing 4, pre-mRNA splicing factor): enables, IDA PMID:19641227; IDA PMID:23144703; IEA; IBA
- KHDRBS1: enables, IDA PMID:1374686; HDA PMID:22658674; HDA PMID:22681889; EXP PMID:36537190; 1 more
- KHDRBS3: enables, IDA PMID:19561594; HDA PMID:22681889; IEA
- KHSRP: enables, HDA PMID:22658674; HDA PMID:22681889; IEA
- KIF1C: enables, HDA PMID:22658674; HDA PMID:22681889
- KIN: enables, IDA PMID:17045609
- KMT2C: enables, HDA PMID:22658674
- KNOP1 (lysine rich nucleolar protein 1): enables, HDA PMID:22658674
- KPNA2: enables, HDA PMID:22681889
- KPNB1: enables, HDA PMID:22681889
- KRI1: enables, HDA PMID:22658674
- KRR1: enables, HDA PMID:22658674; HDA PMID:22681889; IEA
- KRT18 (keratin 18): enables, HDA PMID:22658674
- KTN1 (kinectin 1): enables, HDA PMID:22658674
- KYAT3: enables, HDA PMID:22681889
- LARP1: enables, HDA PMID:22658674; HDA PMID:22681889; IBA; IEA
- LARP1B: enables, HDA PMID:22681889; IBA; IEA
- LARP4: enables, HDA PMID:22658674; HDA PMID:22681889
- LARP4B: enables, HDA PMID:22658674; HDA PMID:22681889
- LARP7: enables, HDA PMID:22658674; HDA PMID:22681889; IEA; IBA
- LAS1L: enables, HDA PMID:22658674; HDA PMID:22681889
- LBR: enables, HDA PMID:22681889
- LGALS1: enables, HDA PMID:22658674
- LGALS3: enables, HDA PMID:22658674
- LIN28A: enables, IDA PMID:19703396; IEA
- LIN28B: enables, IDA PMID:19703396; HDA PMID:22681889

GO term: RNA binding
Binding to an RNA molecule or a portion thereof.
Identifier: GO:0003723
Parent terms: is a nucleic acid binding
Child terms with annotated genes: tRNA binding (63); RNA cap binding (19); regulatory region RNA binding (1); G-quadruplex RNA binding (8); double-stranded RNA binding (74); single-stranded RNA binding (87); mRNA binding (745); 7S RNA binding (7); snRNA binding (72); rRNA binding (64); snoRNA binding (32); ribonuclease P RNA binding (10); RNA stem-loop binding (24); pre-mRNA binding (72); BRE binding (2); telomeric repeat-containing RNA binding (3); regulatory RNA binding (68); telomerase RNA binding (22); primary miRNA binding (9); pre-miRNA binding (9); histone pre-mRNA DCP binding (4); lncRNA binding (40); alpha-aminoacyl-tRNA binding (3)
